Relations of Homo sapiens MBTPS1 in curated interaction databases, through Pathway Commons

MBTPS1 interacts with ATF6B (HPRD) [PMID 11163209]; BDNF (HPRD) [PMID 9990022]; BIRC3 (BioGRID) [PMID 24464131]; BTNL2 (BioGRID) [PMID 33961781]; C11orf58 (IntAct/BioGRID) [PMID 21900206]; C1orf54 (BioGRID) [PMID 33961781]; CANX (IntAct/BioGRID/HPRD) [PMID 11756446, 29568061, 33961781, 35271311]; CDK2AP2 (IntAct/BioGRID) [PMID 21900206]; CEACAM8 (BioGRID) [PMID 33961781]; CLEC11A (BioGRID) [PMID 33961781]; CLEC12B (BioGRID) [PMID 33961781]; CLGN (BioGRID) [PMID 33961781]; DKKL1 (BioGRID) [PMID 33961781]; DNAJB9 (BioGRID) [PMID 33961781]; ECEL1 (BioGRID) [PMID 33961781]; FAM200C (IntAct/BioGRID) [PMID 21900206]; GAA (BioGRID) [PMID 33961781]; GGH (BioGRID) [PMID 33961781]; GML (BioGRID) [PMID 33961781]; GPIHBP1 (BioGRID) [PMID 33961781]; HDAC1 (BioGRID) [PMID 19729656]; HDAC2 (BioGRID) [PMID 19729656]; HLA-G (BioGRID) [PMID 33961781]; HNRNPL (BioGRID) [PMID 28611215]; HSPA5 (BioGRID) [PMID 33961781].
MBTPS1 interacts with IL5RA (BioGRID) [PMID 33961781]; ISLR (BioGRID) [PMID 33961781]; JMJD8 (BioGRID) [PMID 33961781]; LLCFC1 (BioGRID) [PMID 33961781]; LRRC59 (BioGRID) [PMID 34079125]; MFAP4 (BioGRID) [PMID 33961781]; MOV10 (BioGRID) [PMID 22658674]; NAAA (BioGRID) [PMID 33961781]; NCR3 (BioGRID) [PMID 33961781]; NXF1 (BioGRID) [PMID 22658674]; P3H1 (BioGRID) [PMID 33961781]; PAGE1 (BioGRID) [PMID 33961781]; PDGFRA (BioGRID) [PMID 33961781]; PEX19 (BioGRID) [PMID 26186194]; PIAS1 (BioGRID) [PMID 34537242]; PLAUR (IntAct/BioGRID) [PMID 26186194, 28514442]; PRG2 (BioGRID) [PMID 33961781]; PTCH1 (BioGRID) [PMID 33961781]; SCGB2A2 (BioGRID) [PMID 33961781]; SDF2L1 (BioGRID) [PMID 33961781]; SFTPC (BioGRID) [PMID 33961781]; SIAE (IntAct/BioGRID) [PMID 26186194, 28514442]; SP3 (BioGRID) [PMID 33961781]; SPHK1 (BioGRID) [PMID 17124500]; SPRING1 (BioGRID) [PMID 32694731, 33961781].
MBTPS1 interacts with TAFAZZIN (IntAct/BioGRID) [PMID 26186194, 28514442, 33961781]; TANK (IntAct/BioGRID) [PMID 30561431]; TGOLN2 (BioGRID) [PMID 35696571]; TMEM106A (BioGRID) [PMID 33961781]; TNFRSF14 (IntAct/BioGRID) [PMID 21900206]; TNFSF11 (IntAct/BioGRID) [PMID 21900206]; TNIP2 (BioGRID) [PMID 27609421]; TRGV3 (BioGRID) [PMID 33961781]; VEGFD (BioGRID) [PMID 33961781]; VIRMA (BioGRID) [PMID 29507755].